Gene list: PMC4431731-pgen.1005211.s002.xlsx-NON-ERG TRISOMY-Unnamed 29 ERG
Species: Homo sapiens
Database: Enrichr library Rummagene transcription factors
Study: PMC4431731
Set type: gene sets mined from supplementary tables of open-access papers
Resource: https://rummagene.com/

Genes (36):
ACOD1, CHAF1B, CIDEA, CLDN10, CNOT1, CPA3, CRYZ, CSRP1, FCER1A, FCER1G, FECH, FFAR2, FOS, FXYD3, GHRL, GM2A, GMPR, IL15, LITAF, MFHAS1, NAPSA, NKG7, PAWR, POMGNT1, REC8,
SCIN, SETD4, STK32A, TAC1, TPMT, TRIM47, TRIM6, TTC3, WLS, YTHDC2, ZYX
